VAC14 (Homo sapiens): relations recorded in MSigDB transcription factor motif sets

VAC14 has its expression controlled by ELK1; HMGA1; SP1; SREBF1.